polymicrogyria, bilateral perisylvian, X-linked
Homo sapiens, GenCC gene-disease validity submissions

Identifier: MONDO:0010314

Genes (2):
- MCF2 (MCF.2 cell line derived transforming sequence): limited (x-linked, PanelApp Australia) PMID:31846234
- SRPX2 (sushi repeat containing protein X-linked 2): limited (x-linked, G2P) PMID:16497722
